Organism: Danio rerio
Source: Alliance of Genome Resources disease annotations
Evidence codes: IEA electronic annotation

Associated genes (35):
- ache (acetylcholinesterase (Yt blood group)): implicated via orthology, IEA based on ACHE (Hsa)
- agtr1b (angiotensin II receptor, type 1b): marker via orthology, IEA based on Agtr1a (Rno), Agtr1b (Rno)
- akt1 (AKT serine/threonine kinase 1): marker via orthology, IEA based on Akt1 (Rno)
- appa (amyloid beta precursor protein a): marker via orthology, IEA based on APP (Hsa), App (Rno)
- appb (amyloid beta precursor protein b): marker via orthology, IEA based on APP (Hsa), App (Rno)
- bace1 (beta-secretase 1): implicated via orthology, IEA based on Bace1 (Rno)
- baxa (BCL2 associated X, apoptosis regulator a): marker via orthology, IEA based on Bax (Rno)
- bcl2a (BCL2 apoptosis regulator a): marker via orthology, IEA based on Bcl2 (Rno)
- bdnf (brain derived neurotrophic factor): marker via orthology, IEA based on BDNF (Hsa), Bdnf (Rno)
- casp3a (caspase 3, apoptosis-related cysteine peptidase a): marker via orthology, IEA based on Casp3 (Rno)
- casp3b (caspase 3, apoptosis-related cysteine peptidase b): marker via orthology, IEA based on Casp3 (Rno)
- creb1a (cAMP responsive element binding protein 1a): implicated via orthology, IEA based on Creb1 (Rno)
- creb1b (cAMP responsive element binding protein 1b): implicated via orthology, IEA based on Creb1 (Rno)
- gdnfa (glial cell derived neurotrophic factor a): marker via orthology, IEA based on GDNF (Hsa), Gdnf (Rno) | implicated via orthology, IEA based on Gdnf (Rno)
- gdnfb (glial cell derived neurotrophic factor b): implicated via orthology, IEA based on Gdnf (Rno) | marker via orthology, IEA based on GDNF (Hsa), Gdnf (Rno)
- hmgb1a (high mobility group box 1a): marker via orthology, IEA based on Hmgb1 (Rno)
- hmgb1b (high mobility group box 1b): marker via orthology, IEA based on Hmgb1 (Rno)
- htr1ab (5-hydroxytryptamine receptor 1A b): marker via orthology, IEA based on Htr1a (Rno)
- igf1 (insulin like growth factor 1): marker via orthology, IEA based on IGF1 (Hsa), Igf1 (Rno) | implicated via orthology, IEA based on Igf1 (Rno)
- igfbp7 (insulin like growth factor binding protein 7): marker via orthology, IEA based on IGFBP7 (Hsa)
- il1b (interleukin 1, beta): implicated via orthology, IEA based on Il1b (Rno)
- il1fma (interleukin-1 family member A): implicated via orthology, IEA based on IL1RN (Hsa)
- il6 (interleukin 6 (interferon, beta 2)): marker via orthology, IEA based on Il6 (Rno)
- mapk1 (mitogen-activated protein kinase 1): implicated via orthology, IEA based on Mapk1 (Rno)
- mapk3 (mitogen-activated protein kinase 3): implicated via orthology, IEA based on Mapk3 (Rno)
- ngfa (nerve growth factor a (beta polypeptide)): implicated via orthology, IEA based on NGF (Hsa) | marker via orthology, IEA based on NGF (Hsa), Ngf (Rno)
- ngfb (nerve growth factor b (beta polypeptide)): marker via orthology, IEA based on NGF (Hsa), Ngf (Rno) | implicated via orthology, IEA based on NGF (Hsa)
- nr3c1 (nuclear receptor subfamily 3, group C, member 1 (glucocorticoid receptor)): implicated via orthology, IEA based on Nr3c1 (Rno)
- nr3c2 (nuclear receptor subfamily 3, group C, member 2): implicated via orthology, IEA based on Nr3c2 (Rno)
- ntrk2a (neurotrophic tyrosine kinase, receptor, type 2a): marker via orthology, IEA based on Ntrk2 (Rno)
- pik3cb (phosphatidylinositol-4,5-bisphosphate 3-kinase, catalytic subunit beta): marker via orthology, IEA based on Pik3cb (Rno)
- tlr4ba (toll-like receptor 4b, duplicate a): marker via orthology, IEA based on Tlr4 (Rno)
- tnfa (tumor necrosis factor a (TNF superfamily, member 2)): marker via orthology, IEA based on Tnf (Rno)
- tph2 (tryptophan hydroxylase 2 (tryptophan 5-monooxygenase)): marker via orthology, IEA based on Tph2 (Rno)
- zgc:153993 (zgc:153993): marker via orthology, IEA based on Bax (Rno)

Disease: subacute delirium
A disorder characterized by CONFUSION; inattentiveness; disorientation; ILLUSIONS; HALLUCINATIONS; agitation; and in some instances autonomic nervous system overactivity. It may result from toxic/metabolic conditions or structural brain lesions. (From Adams et al., Principles of Neurology, 6th ed, pp411-2)
Identifier: DOID:8645
Synonyms: delirium; Delirium of Mixed Origin; Mixed Origin Delirium; mixed origin deliriums; subacute deliriums
Parent terms: is a cognitive disorder; is a substance-induced psychosis; is a Confusion
